nucleotidyltransferase activity (GO:0016779)
Caenorhabditis elegans, WormEnrichr library GO Molecular Function GeneRIF

Set type: genes linked to the term through PubMed papers that mention both

Genes (29):
- ccf-1 (CCR4-NOT transcription complex subunit 7)
- cdk-2 (Cyclin-dependent kinase 2;cyclin-dependent kinase)
- cdk-9 (putative cyclin-dependent kinase 9)
- csr-1 (Piwi domain-containing protein)
- cye-1 (G1/S-specific cyclin-E)
- dao-5 (Nucleolar protein dao-5)
- dcr-1 (Death-promoting deoxyribonuclease)
- drh-1 (Helicase ATP-binding domain-containing protein;RNA helicase)
- drh-3 (Helicase ATP-binding domain-containing protein)
- elli-1 (Enlarged germline granules protein 1)
- fbf-1 (Fem-3 mRNA-binding factor 1)
- gld-1 (Female germline-specific tumor suppressor gld-1)
- gld-2 (Poly(A) RNA polymerase gld-2;polynucleotide adenylyltransferase)
- gld-3 (Defective in germ line development protein 3)
- gld-4 (Poly(A) RNA polymerase gld-4)
- laf-1 (ATP-dependent RNA helicase laf-1)
- lin-28 (Protein lin-28)
- mcp-1 (GDP-D-glucose phosphorylase 1)
- mel-46 (ATP-dependent RNA helicase;Helicase C-terminal domain-containing protein)
- mrt-1 (5' exonuclease Apollo)
- nhl-2 (B box-type domain-containing protein)
- nrde-2 (Nuclear exosome regulator NRDE2)
- pha-4 (Defective pharyngeal development protein 4)
- pup-2 (PAP-associated domain-containing protein)
- rde-8 (RNase NYN domain-containing protein)
- rnp-8 (RRM domain-containing protein)
- rsr-2 (SRRM2 protein homolog rsr-2)
- set-1 (Histone-lysine N-methyltransferase set-1;SET domain-containing protein)
- snpc-4 (snRNA-activating protein complex subunit 4 homolog)
